Factor: Zfp384 (zinc finger protein 384)
Species: Mus musculus
Database: ChIP-Atlas target genes
Method: ChIP-seq peaks within 1 kb of the transcription start site, averaged over public experiments; at most 1,000 genes are listed

Genes ranked by mean peak score (1000):
Ube2f, Mrpl30, Mitd1, Rmnd1, Dcph1, Nfxl1, Parl, Erlin2, Prpf19, Virma, Ddx20, Zdhhc5, Vps29, Rad9b, Smg7, Med6, Ing3, Slc35b4, Eif5a, Txnl4b, Dhx38, Ss18l2, Stk38l, Uba5, Acad11,
Tfg, Zfp438, Ing4, Luc7l2, Hexim2, Kdm4d, Cwc15, Zfp101, Poll, Dpcd, Phf12, Cltc, Psma2, Mrpl32, Tram1, Tafa2, Spsb3, Nubp2, Vcf2, Mrpl9, Eif3d, Tex14, Rad51c, Sap30, Arrb2,
Urm1, Tmpo, Taf6, Cnpy4, Map4k1, Eif3k, Atp6v1e1, Wdr37, Ubald1, Rsrc2, Kntc1, Pccb, Yars1, Spa17, Siae, Pim1, S100pbp, Atg2a, Tmem143, Syngr4, Slc35b1, Lamtor3, Psma3, Rad51ap1, Ferry3,
Rpl35a, Iqcg, Slu7, Frg1, Stip1, Mbtps2, Tmem18, Psmb6, Tnpo2, Srrm2, Tcea2, Zfp91, Lpxn, Naa25, Setd3, Ccnk, Arl2bp, Srrm1, Slc9a1, Antxr1, Gdi2, Peli1, Nbr1, Ehbp1, Wdfy2,
Brca1, Mrpl10, Lrrc46, Acat1, Rex1bd, Ppp2r5c, Cdc6, Eif4e, Clasp1, Hsd17b12, Rfx3, Suco, Scamp3, Haus1, Terf2ip, Kars1, Gga2, Zfp428, Chsy1, Atp5f1a, Tmx3, Sspn, Ercc6l, Mtif3, Zfp672,
Dbi, 3110009E18Rik, Btf3l4, Drc2, Tyw1, Sae1, Tmem186, Pmm2, Tfap4, Slx1b, Bola2, Rhobtb2, Txndc12, Psma1, Kpna2, Hspa4, Tatdn2, Syne1, Asmt, Sh3bp5l, Rpl41, Tnrc6a, Map2k7, Tbcb, Polr2i,
Mzf1, Hnrnpl, Cnpy3, Ywhag, Shmt1, Lipe, Nat2, LTO1, Tcof1, Miga2, Mlxip, Zfpl1, Cdca5, Tbc1d10b, Mylpf, 9530068E07Rik, Zfp809, Aga, Nipbl, Prpf38a, Orc1, Stk25, Akirin2, Fig4, Ak9,
Uqcrq, Cnot3, Agbl5, Pik3c3, Rps15a, Snrnp70, Slc25a3, Triobp, Pttg1, Grcc10, Scn3a, Nfat5, Vps26c, Rfwd3, Plbd2, Nop58, Scara5, Actb, Tprg1l, Usf2, Pbrm1, Crocc, Atg16l1, Ash2l, Usf3,
Ttc3, Pigp, Gtf2i, Zfp719, Zfp738, Cdc25a, Asxl1, Mccc1, Hsp90ab1, Hlcs, Glo1, Adamts10, Akt2, Rps10, Ankrd54, Zscan25, Qrich1, Actr8, Phgdh, Mettl17, Srek1, Gins1, Timm13, Hint2, Nlk,
Clspn, Fam185a, Ccdc146, Rpa2, Bdp1, Itpkb, Psph, Cct6a, Zbtb7a, Samd1, Capns1, Frat1, Prpf4b, Smc4, Mettl14, Wfs1, Usp15, Ift80, Usp1, Ing1, Tbcc, Sephs1, Zc3h6, Poc1a, Arl15,
Snx10, Creld1, Cox6c, Ubr2, Gtf2h2, Slx4ip, Mkks, Dhx58, Cradd, Nek9, Rtraf, Rprd2, Gm2a, Bcas2, Tarbp2, Pou2f1, Smad7, Ess2, Tmem242, Lyrm4, Fars2, Egr2, Pdk1, Slc25a11, Rnf167,
Tent2, Zfp40, Fam117a, Tcf12, Ubap2l, Ltap1, Oasl1, Med18, Ogt, 2410002F23Rik, Immt, Rab6a, Scmh1, Rnf113a2, Larp4, Zfp664, Ccdc92, Zbtb40, Smarca2, Chfr, Eif3c, Nphp1, Birc6, Rpl7, Fkbp7,
Edrf1, Zfp202, Sertad2, Naa50, Atp6v1a, Samd9l, Ppp1r16a, Zcchc8, Pknox1, Ncor2, Setd7, Arl6ip5, Sec24c, Ppm1k, Rilpl2, Rps26, Hmgn3, Prr12, Gypc, Coq5, Atad3a, Rpl27, Pdia6, Dnajc8, Atp5if1,
Rere, Crnkl1, Cfap61, Nup133, Tbl1xr1, Polrmt, Txlna, Gpr19, Tnfaip8, Epc1, Rnf5, Retreg2, Cnppd1, Ublcp1, Arl5a, Cep41, Fxr2, Dhx8, Fnip1, Cmip, Adgrl1, Golga3, Ssbp3, Cep85, D630003M21Rik,
Ctnna3, Ino80d, Trib2, Ckap5, Dhrs3, Phip, Anapc5, Asxl2, Osbpl3, Tlcd3b, Mcm3, Uqcc3, Ints13, Fgfr1op2, Hnrnph1, Dclk2, Tnfrsf26, Fam111a, Mthfsl, Zfp39, Zfp27, Lpin2, Kbtbd7, Abtb3, Zfat,
Cracr2a, Pcbp1, Srsf1, Mthfs, Ell, Dnmt3a, H2bc4, H2ac6, Kdm3a, Cdk17, Rdm1, Atp1b2, Mbnl2, Sntb2, Dynll1, Rhot1, Rack1, Rpl30, Cirbp, Srpk2, Madd, Tspan31, Timcc, Crebbp, Cd164,
Dpysl2, Ctnnd1, Got2, Plin3, Timm10, Ncor1, Ebf1, Spry4, Plcl2, Gadd45b, Sfpq, Ech1, Nme1, Ubtf, Map2k6, Suz12, Anapc1, Klf10, Tagln2, Pcgf5, Gna13, Ncoa4, Mad2l1bp, Qki, 2310011J03Rik,
Zfp36l1, Acyp1, Atp2b1, Gnb2, Pigc, 4930558K02Rik, Kat2b, Dop1b, Cbfb, Tjp2, Rcc2, Zmat1, Elk3, Hnrnpul2, E2f2, Cd180, Hif1a, Pgam1, Ttc9c, Sod1, Nol7, Rapgef6, Pik3cd, Ca12, Tox,
Tnk2, Zfp607a, Wdr5b, Mideas, Trnt1, Atl3, Rps6ka1, Rap1b, Cfi, Manea, Alg5, Zc3hc1, Nvl, Znhit1, Plod3, Tln1, Creb3, Psmd14, Egln2, Nasp, Luc7l, Mettl4, Hpf1, Ccser2, Prickle1,
Fis1, Cask, Nadk, Dus3l, Rhbdd3, Ewsr1, Slc43a2, Mindy2, Smim13, Arhgap12, Tacc1, Gadd45g, Zcwpw2, Azi2, Ube2i, Stx11, Tango6, Nfx1, Ptk2, Magt1, Pigv, Rnf10, Tubd1, Rps6kb1, Csnk1g3,
Etv5, Cops8, Cd300ld3, Seh1l, Cep57, Midn, Pds5b, Fignl1, Arhgap18, Ddb2, Fam76b, Nbn, Runx1, Samsn1, Tgif1, Cfap97, Brat1, Smyd3, Terf2, Rccd1, Ptp4a1, Psmb3, Cic, Fam98a, Sec23a,
Rpl5, Ehmt2, Nploc4, D030056L22Rik, Fosl2, Rps8, Carmil1, Ppm1g, Melk, Dyrk1a, Crem, Samhd1, Lars2, Plpp3, Hlx, Slc25a27, Cyp39a1, Ap1s2, Dcaf1, Ppp6r2, Rp9, Rps29, Eif3e, Ypel5, Pmf1,
Dusp13, Cdk11b, Angel1, Zw10, Cass4, Tex30, Maml2, Rnf2, Luzp1, Trim30a, Il1rap, Rad23b, Tor1aip1, Dynll2, Fbxo30, Cryl1, Nnt, Ap4e1, Gemin2, Sema3c, Tor1aip2, Pdia3, Catsper2, Smpd1, Nhlrc2,
Dclre1a, Rptor, Ptprc, Arhgap15, Cflar, Pcdhb22, Nat10, Ivns1abp, Ap1g1, Tex2, Bltp2, Polr2h, Osbpl8, Exosc8, Rfx2, Tle3, Pramel12, Sgk1, Plpp1, Trmt2a, Ranbp1, Nub1, Gm20939, Slc2a3, Kdg4,
Acsl5, Psmd7, Slc25a25, Dynlrb1, Wdr6, Cdk2ap1, Prelid2, Rmp24, Sgta, Ncaph2, Lmf2, Ankrd24, Ggact, C2cd5, Ado, Slc3a2, Jade2, Prss43, Sirt6, Plxnd1, Mbnl3, Zkscan3, Cdkn2c, Dgka, Wwp1,
Gabarapl1, H2bc6, Prrc2a, Bcl2l1, Dnttip2, Inip, Cxcr4, Adss, St8sia4, Abi1, Chac2, Prpf39, Pja1, Hmg20b, Mgat1, Trim37, Abcg1, Zfp512, Skic8, B3gnt2, C1ra, Carmil3, Eef2k, Sumo1, Or10aa1,
Rev3l, Csgalnact2, Ric8b, Acsl4, Strn3, Rangap1, Zfp507, Akap12, Pacsin2, Catsperg1, Atf7ip, Igf2bp3, Ubxn4, Rmc1, Phf8, Casp8ap2, Chek1, Fzd7, Tspan17, Tmem178b, Cdk5rap3, Scn2a, Oprl1, Dapp1, Clcf1,
Wdr1, Fchsd2, Mnd1, Nr3c1, Prcc, Gse1, Rft1, Zswim7, Ttc19, Trps1, Obi1, Il7, Pop4, Map3k12, Atp5mc3, Oxnad1, Dph3, Tdrd3, Tob2, Tnpo3, Dnlz, Map3k3, Amigo1, Prpsap2, Zfp384,
Morf4l1, Zmynd11, Ect2, Zc3h14, Abcb6, Ttc7, Tbrg4, Cyrib, Arpc3, Nap1l1, Wwp2, Zfyve27, Mcmbp, Mfap3l, Gas1, Cxxc1, Atrnl1, Qsox2, Napa, Fbxo42, Atxn2l, Cbx4, Dcakd, Elapor1, Cfap276,
Slc39a6, Mex3c, Pgs1, Ddx59, Ndufa3, Cep128, Atp6v0a1, Oas1c, Oas1b, Pgd, Ssh2, Fbxo5, Hrob, Shisa5, Gfi1, Tra2b, Tm2d2, Adam9, Sec31b, Dbp, Cyp51, Las1l, D16Ertd472e, Rab11b, Slc35b2,
Cabin1, Fam174c, Slamf1, Gramd1b, Oma1, Kat2a, Uck1, Ppp1r15a, Plekha4, Mon2, Otud4, Slc39a9, Erh, Ebag9, Tmcc2, Ciz1, Trpv2, Ahcyl2, Carhsp1, Trpa1, Hsd17b7, Zbtb45, Asap1, Cbx5, Spg11,
Def8, Ctsc, Hip1r, Prkrip1, Ptbp3, Oxa1l, Chn1, Erdr1x, Tnrc18, Slc30a5, Utp25, Spp1, Nono, Eif1ad, Zfp574, Tom1l1, Xndc1, Tmem59, Rnf121, Rsbn1l, Psd4, Snx3, Lims1, Commd7, Gpat3,
Eapp, Atxn3, Fbxw9, 9330182O14Rik, Tmem87b, Mxd3, Zfp943, Sdf4, B3galt6, Ndfip2, Rpl10, Lmo2, Cdc42se2, Gtf2a1, Selenos, Myc, Zbtb25, Zbtb1, Wbp1l, H2-Ob, Cfap418, Clcn5, Rlim, Arhgap25, Nagk,
Vgll4, Arcn1, Cxcr5, Galnt1, Sarm1, Ralbp1, Zfp942, Nxt2, Rexo2, Pla2g6, Lrrc49, Stim2, Pcbd2, Atp5mc2, Ttc8, Naa20, Dpep2, Sec14l1, Mapkbp1, Bcar3, Grb2, Msl1, AW549877, Lysmd3, Zfp606,
Prkar1a, Ralgps1, Aaas, Trim8, Setd5, Ppp1r10, Ube2d2a, Rbms1, Cdkal1, Ctbp2, Ppp2cb, Dnajc3, Lyzl6, Krt222, Csnk2a1, Kif11, Adat1, Sertad1, Cd2ap, Pgap2, Mmachc, Ccdc163, Rcan3, Foxj3, Sptan1,
Ankrd13a, Snx1, Ergic1, Galnt7, Irf2bp1, Clk3, Ambra1, Trnau1ap, Atp5f1b, Stx16, Trim3, Taf1d, Rcbtb1, Bkgd, Cyb5r1, Herc4, Helz, Fhip1b, Cdc14b, Prkag1, Ssb, Ubn2, Ipo11, Wbp4, Bid,
Yipf4, Patl1, Cdc42ep3, Trp53rka, Stt3b, Mcat, Chd2, Mri1, Marchf6, Arpc5l, Anxa7, Wee1, Alkbh4, Zfp948, Sfxn1, Drosha, 6030458C11Rik, Nr1h2, Has2, Cxxc5, Ilf2, Ppfia3, Rgs1, Itprid2, Cstad,
Mis18bp1, U2af1l4, Psenen, Ndufs1, Eef1b2, Polg2, Atxn2, Wif1, Trerf1, Gpr35, Atp6v0b, Brip1, Zfp521, Tmem266, Ptpre, Casp8, Scarb1, Pik3ca, Lmo4, Zkscan7, Kmt5a, Tmem156, Slc16a1, Slc25a38, Ccdc191,
Pus1, Dennd2d, Nme7, Blzf1, Atad1, Trappc9, Blcap, Tmod3, Zfp106, Slc2a9, Stam, Taco1, Gm45927, Clk2, Snu13, Scnm1, Lysmd1, Rab1a, Lsg1, 2900026A02Rik, Cep83, Stard3nl, Psma4, AY074887, Dzip3,
Cip2a, Serpinb9, Pnpla8, Eif3l, Ttc17, Mob1b, Ppard, Gpn3, Fam216a, Ptcd1, Cpsf4, Nol8, Cenpp, Dok2, Mdc1, Trim34a, N4bp2l2, Dhx57, Cfdp1, Heg1, Rbpms2, Immp2l, Maea, Fdps, Dnai3
